# FLI1 (Fli-1 proto-oncogene, ETS transcription factor) (part 8 of 10)

Organism: Homo sapiens
Source: GTRD 20.06
Method: at least one ChIP-seq meta-cluster of the factor in the promoter, -1000 to +100 bp from the transcription start site

Bound genes, continued:
ENSG00000233656 CZIB H2BC14 TK2 MIR5191 PRX SIK2 ENSG00000248767 ENSG00000200488 ENSG00000251518 AP003717.1 ANXA8L1 ENSG00000232022 ANAPC7 ENSG00000260152 NKAIN2 BRCA1 DYM-AS1 ENSG00000232599 RN7SKP34 ENSG00000267618 TTC7B SEPHS1P6 DIP2C-AS2 HCN1
SNORD32B GTF2IRD2B ZNF691 AC128709.1 ZNF271P ENSG00000279065 SH2D3A FSIP1 PTGR2 ENSG00000219700 LOC101928499 RN7SL50P SRSF5 AC015819.2 LAMC2 PRR14L FOXN3 BHLHE23 CSTA NME3 EXTL3 ST3GAL5 SLC39A5 LRRC10B LOC107987282
ENSG00000272617 ENSG00000265428 NOG ENSG00000241095 STEAP3 LINC02987 ACTRT3 SLC25A32 MRPL3 AF123462.1 CYLD-AS1 AC123595.1 CDC42EP2 DUX4L18 MIR4799 ATP6AP1-DT TRIM38 RTF1 RPL27 PLAG1P1 MYCBP SHROOM4 ENSG00000223282 AL353152.1 RNPC3
ENSG00000206417 DCTD CT75 CPSF2 LINC02487 GNB1 NOCT ENSG00000256557 PTPRVP MIR4717 ENSG00000225398 KHDC1-AS1 MAT2B JMY ENSG00000255552 BX322234.2 ATG10 PVALB GATA2 UNC119 ENSG00000227710 ORC3 AC022447.5 PCDHB2 SAMSN1-AS1
IRF2BPL ZNF813 ENSG00000203761 ENSG00000204584 STRA6 RBM8A RNF38 FASTKD4 AMN1 ACADS AC018742.1 H4C6 CCN5 AL008721.2 AL592078.1 Z82214.1 AC040169.3 NUP107 SHLD2 MCF2L ENSG00000259475 XKR4-AS1 GRM8 GJD4 FTHL17
ENSG00000254279 AGL STT3B AC004832.5 FBXO22 PJVK ENSG00000234076 ENSG00000272741 LY6G5C ENSG00000227376 TMEM120A COL16A1 LMX1A PDGFRA TXNDC9 PRSS56 GNGT2 AKTIP CXorf65 AC026726.1 Z95114.4 CCNK PRSS3 AC136475.9 ENSG00000228161
MEMO1P4 BCR RAI14 TENT5A SNORD121A RPAP3 ST6GALNAC1 COG5 ERCC6L2-AS1 GOLGA2 NCAPGP2 ENSG00000258704 MAPK10-AS1 FAM110A MIR4259 TMEM256 IGHV1-24 VESTAR APCDD1L ENSG00000264444 HNRNPA1P49 STOX1 JPT2 ENSG00000231799 TATDN1
RPL31P25 PRKACB AMOTL1 ENSG00000236703 RTL9 ENSG00000258539 SNRNP70 ENSG00000177418 BLM DHPS ZHX1 PTCD3 HM13-AS1 C1orf159 CH25H BRSK1 AC006435.1 ENSG00000280104 PLAC9 SLC23A2 GPR19 ENSG00000273712 DMRTA1 ENSG00000279322 ASB15
ENSG00000260347 CCDC68 ENSG00000231711 JAK2 RSPH10B FXYD3 SPSB4 ZBTB2 ENSG00000258290 OSBPL10 LINC00484 HTR7 EGLN3 NSUN3 Z82244.2 ACTR3 DORIP1 KEAP1 PCDHAC2 CLPSL1 EPB42 OR7M1P OR8X1P AC006026.3 CD207
DEPTOR ENSG00000230022 MYBPHL OXA1L-DT ENSG00000274520 ENSG00000223831 DNAJB2 AC114956.1 ACOX3 AC034102.6 METAP1D AC099687.1 RPS10P31 MIR3178 LINC02961 AC097461.1 LOC124904154 CLDND2 KRAS THEMIS ENSG00000243832 NR6A1 LINC00355 AC011481.1 NOP16
MIR378A ENSG00000278864 TNC BRPF1 IFI35 INSIG2 SLC44A3 ARMCX2 SRCIN1 SNX22 DPYD ATXN2 SGSM1 GPR82 UBE2T PTAR1 PPP1R16A GTF3C1 LINC00602 EEA1 LDLRAD2 RNU6-1016P UBQLN1 MRPS7 TMEM167A
IGSF5 RPSAP49 AC006547.3 MSRB3 S1PR2 NAB1 ENO1 DSP SRRT SNRPA ANKS6 NEUROG2 EGFR ZNF575 LOC100420514 NME9 RNU6-308P DUSP13B MAP4K3-DT PGBD4 CYP17A1 ENSG00000213522 PCDH11X TENM3 AL451069.2
IFT43 LINC02540 RABGGTB TMEM232 ATF7IP DNAJA1 LOC124903629 OVCH2 PRCP ZNF37A F2RL2 ENSG00000259349 TRAPPC2 LAT TXNDC8 ARHGAP28 APOLTP TRBV3-1 LRMDA MIR6871 ENSG00000264187 C1GALT1C1 AL355306.2 ALDH1A3 NOXO1
ENSG00000270799 AL158207.2 CYCS ENSG00000243915 ENSG00000198948 AC008572.1 RFNG ZNF251 AC026583.1 AL022315.1 BMP6 KIF2A RNU4-18P SNORA24B AC005837.4 RPL18AP5 AL121612.1 ST3GAL3 GHITM BBLNP1 MTF2 RPL21P137 RPS9 NHSL1 IGHV1-67
ENSG00000259642 SULT1E1 GGT1 AC104640.1 H3C8 RFXAP ENSG00000244331 LITATS1 AC087257.1 LOC101929457 GREB1 PPP1R3E MRPL36 AC073050.1 DPH5 ARL2-SNX15 OLA1 ENSG00000248118 ENSG00000275527 FAM53B ABCA10 ENSG00000233797 PTTG1IP HOXC6 IGSF1
AC005224.1 ADAMTSL4 FAM156A ENSG00000219681 SETSIP OTULIN-DT ATXN7L1 RNU6-411P RYR3 NFRKB ENSG00000250910 TRIB2 KCNC1 RERG C16orf89 SV2A HACL1 SATB2-AS1 ATAD3A MCFD2 CTAGE12P RNU6-362P FAM185A ADPRM EPS8L2
TRBV7-2 CALML4 SEMA4A PPIP5K2 SUCO AC107375.1 DDX1 TUBG2 TLCD4-RWDD3 ZNF582 CERS2 RNU6-1013P MTND2P11 PCDH9 NPAT VILL ANKRD20A3P CCNYL1 AC009542.1 ZNF230 FAM21EP ENSG00000234721 EPS15-AS1 CD3D ENSG00000273049
ENSG00000277705 ENSG00000260051 AL359458.1 CAPN10 RN7SKP196 PERM1 TNNI3K RNA5SP206 EXOC3L2 ERLIN1 DYNC2I1 RNA5SP219 PSME2P3 LOC124903750 GCNT1 RBP1 LHFPL2 ENSG00000214161 RPUSD4 AL356488.2 GDPGP1 LINC00642 ENSG00000270664 SNORA14B MCRIP1
LINC02633 ENSG00000274059 AC135279.4 DHCR7-DT MYT1L C1QTNF4 ENSG00000164053 RPS21 BDNF ZDHHC18 ENSG00000254449 ENSG00000236216 TXNRD1 MAGOH IPO5 CHAC2 LYST GGN SH3BP5L IFT54 LOC107985532 ENSG00000223873 RWDD2A ENSG00000236658 TNNC1
OPLAH ZSCAN2 ENSG00000275163 C3orf70 MX1 ENSG00000200243 MIR4536-1 ENSG00000179101 SERPINB6 PXT1 HNRNPD FBH1 PRPF38A PANX1 RPL7P3 LINC01091 SLC22A8 RHOBTB3 ZPBP2 UBTD2 AL078605.1 SF1 IFNA2 AC117386.2 FBXO34
CSF2RB OR10AE3P IL13RA2 SMAP1 ENSG00000252045 CTDSP2 LINC02554 ZNF18 LINC02983 NFATC1 SNORA38 DIMT1 LOC100419928 RIMS2 CDCA5 CYP2W1 TTC14-DT CHRNB2 VEPH1 MIR421 CD200R1L CARM1 GTPBP6 BCAP31 AANAT
ABHD13 ACTN4 UNG GDE1 CLUL1 RAP2C ACOT7 ENSG00000236409 ACYP1 AC025423.1 ENSG00000245904 CUL7 AC245164.1 AATBC TMC7 AC080013.5 SNX31 OR13J1 MIR6508 ENSG00000249092 AC015712.7 RNU1-39P AC004803.1 WASF3 LOC124908064
C1orf53 LOC124902694 ACSL6 ENSG00000256077 SLC10A1 SSMEM1 ENSG00000276784 TUG1 LOC101927661 ENSG00000223657 BSX RFX3 IGHVIII-2-1 C1R PDGFA-DT ENSG00000234350 ODAPH SLC6A7 ENSG00000227242 ENSG00000283117 ENSG00000223006 ENSG00000267278 ENSG00000223797 RN7SL261P CTNNAL1
MGME1 TCEAL3 MIR4487 CD6 DYNLT3 RPS6KA2-IT1 SMC2 GTPBP1 MRPL51 H4C2 C19orf48P LOC124900421 PAK1 ENSG00000258224 HECW1-IT1 ENSG00000273137 ENSG00000255236 UBE3C KRT8P35 ENSG00000214264 RPL30P9 ENSG00000230525 BCCIP ENSG00000281126 BARHL2
MIR6790 NAPA PSMA7 LOC124903587 ENSG00000240132 VGLL3 AC005625.1 OFD1 AC090539.1 SPRTN MGAT1 ATF4 LPXN ADGRF5P1 RNU6-451P GMDS NAGA HMGB3P26 ENSG00000269151 ENSG00000270419 CNBP SNX15 ZYG11B MYO1E AC078820.1
MRPL44 ZNF608 AL135999.3 ENSG00000267261 LOC105378933 CYP1A1 CAND1 PDE4D-AS1 C8G ENSG00000230079 TEX30 C6orf15 ENSG00000259585 TOR1B ENSG00000258793 MEF2D PPARGC1A LOC122455340 COA6-AS1 DHDDS ANGPTL4 AC093627.3 NPIPB8 TWSG1 PPP1R35-AS1
LAMTOR1 TMEM150C ARHGAP12 A4GALT SFT2D1 TRPV2 PPRC1 ERICH6B NKAPD1 ENSG00000224238 IFT52 ADGRA1 SDC3 CCDC169 PDCD11 FIBCD1 PRKAA1 FAM110C AC092807.3 ENSG00000275559 CCDC83 AKR1C7P ENSG00000237580 MTERF1 LNPK
VSTM2A FFAR3 AK8 MT-TA SSTR5-AS1 MAP3K2 AC007879.3 FAM47E-STBD1 ENSG00000270275 CFAP299 MAP2K4 PLD5 DCTPP1 MEIS1 IGFBP2 TNFAIP3 NWD1 MSANTD2 ERCC3 CACNA1I XBP1 TRMT61A IL4I1 MTR ALG8
TRAV38-1 CDH26 CEP120 ITPR3 LUZP2 DYNLRB2 AL160291.1 AP003025.1 SPACDR SSPOP STAT6 C9orf85 TNFSF11 AC092119.3 ENSG00000280744 MFSD6 ZNF2 ENSG00000270441 ENSG00000269471 ITIH5 RASGRP1 PTPRB PECR DGKK AC048344.4
AC121764.1 ENSG00000264245 SLC68A1 LOC105375610 ENSG00000255958 ENSG00000235369 MIR6505 PLVAP SLC19A2 NGFR RPL13P5 AC010468.2 SLEAR AC233992.1 BLVRA GALNT18 CASTOR3P TNFRSF10C ECHDC3 ENSG00000225975 ENSG00000230337 ENSG00000231643 PDPK1 XRRA1 DOK4
LIG1 ZBTB46 HBS1L LY6G6D ENSG00000230061 FGFR3P6 SMYD3 AP001267.2 SNORD56 AC025766.1 ARL5A ENSG00000282218 ENSG00000224467 FCRL6 HNMT CDYL2 CD101 RNU6-293P COL8A2 APLP2 USP21 AL357140.2 GPR137B ENSG00000244649 ATP1A3
ENSG00000248884 AC126118.1 LOC124900179 CTXN1 F9 TMTC3 LRRN4 RPF2P2 CCM2L SNX19 ENSG00000224032 SH3YL1 GCSAML HMX2 COX10-DT RNU6-3P MACC1 AK1 RNU6-1213P AC012560.1 ENSG00000230946 SFRP2 USH1G ABCC10 BDH2
LINC02815 LOC124900291 AL022310.1 DDX19B AP001160.2 ENSG00000273129 DIAPH1 ZNF100 ENSG00000151327 ZNF680 ZNF536 KICS2 NFYB JKAMP ENSG00000259957 ABCD4 CSDC2 RNU12 NEDD9 LINC01992 RNF170 TOMM34 AL513122.2 SCARF1 MCL1
TBCEL C8orf48 SGMS2 ENSG00000255493 HEXIM2 EXOSC3 SKIC8 OPRK1 SACK1H UBE2D3 FSBP FAM3C HSPB6 ICMT AMBP LOC124904631 ENSG00000213877 ATAT1 GPX4 CSRNP2 ENSG00000237268 KCNIP1 LINC02009 NUCKS1 PALLD
RANGRF ENSG00000267199 ENSG00000269580 MIR1272 ETFDH RNF144A ENSG00000232874 AC106739.1 KIF4A EGFL8 SLC25A27 WRAP53 VPS13A-AS1 FAM216A ZNF132 CAMSAP1 FLYWCH1 CDK5RAP2 ENSG00000235500 RN7SL444P ENSG00000255819 KIT DDX28 LOC124902573 ZNF236
SH3GLB1 LINC02706 AC012150.2 ENSG00000234323 TREM1 ENSG00000283445 NEURL4 ENSG00000280062 DNAI4 CALM2 PIGBOS1 AC130371.1 RP9 ENSG00000270084 H3Y2 ST3GAL4 RPF2 LINC01551 UBE2FP3 ENSG00000279610 ENSG00000271002 ZSWIM8 ENSG00000263237 ENSG00000232117 ENSG00000225712
AL583852.1 ANKRD62P1 ZZEF1 RPL21P103 AC096920.1 MIR5695 ADGB-DT PTCH1 LOC392787 ENSG00000248227 PLCD3 AC090971.1 TBX2 SPATA20 ENSG00000237127 ENSG00000273155 AC090826.2 EWSAT1 LINC03053 MIR4429 MIR6799 AC245140.2 USP35 REL STARD6
ENSG00000257839 RPS15P4 UBE2I ENSG00000226415 CHD6 STK17B ACCS ENSG00000236858 MIR548F3 PURA AC009831.1 GNPAT GJD3 CUTALP LRP1B LAPTM5 AC008395.1 RAC2 SYNPR LOC105377134 AL031733.2 ENSG00000179362 OTUD7B MAPKAP1 STX11
LRRC37B NKG7 CCDC80 TNFRSF25 FBXO6 CSRP2 ENSG00000279135 AL049629.1 ENSG00000255145 LOC100130748 KLKB1 TMBIM6 CPOX TRMT44 WBP4 LINC01973 ZNF425 ENSG00000267477 ZNF236-DT ENSG00000273025 PAK3 SHANK2-AS1 LOC124904613 LPP-AS2 METTL18
GOLGA8B LOC100420066 AC063923.2 IGSF9B ENSG00000224620 COPS7B SIRPG-AS1 DSP-AS1 CYREN LOC124900375 SUDS3 CXCL1 SNHG16 MIR7977 NEIL2 CDNF ZFYVE19 ALKBH4 INCENP MIR4679-1 LSM8 CTBP1 ENSG00000248117 RNF220 LOC105372558
PPP6R1 AC104002.3 CLNK PASK ENSG00000230444 TXLNB ENSG00000255051 AL158151.4 FCHSD1 TLX2 AC011773.1 IL18 AL135818.2 ZNF529-AS1 PPP4R3B-DT AC026356.2 RFK LINC01492 MIR4457 HTRA3 OAS3 LYN ENSG00000196301 CRLF2 AC124069.1
AL390778.2 LINC00513 ANKRD18B C12orf56 NTPCR AP2B1 FAM9B AP000915.1 CBR4 ENSG00000238022 ENSG00000226520 TRIM28 ENSG00000255439 AL611929.1 ENSG00000233511 IER5 PTPRJ NAV2 U47924.2 ASPH SYT7 ENSG00000279900 MGAT3 ENSG00000229921 CEACAMP1
POP4 PLBD2 VAV3 ABHD11 SLC16A14 ENSG00000237682 CAMKMT FHL3 LINC02525 DPYSL4 PHLDA1 CKMT2 RTL6 ENSG00000283108 SH2D3C EFNA3 SPMAP2 UPRT RBX1 RPS6KB2 AL161772.1 SMG1P4 ENSG00000216331 RNF26 MT-TC
SHISA5 ZNF177 FREM1 GTPBP4 MPP1 NRIP3-DT ENSG00000251569 PGAM1P6 VCAN CD38 AC008403.3 EPM2A-DT TM7SF3 SOX5 DDX21 NAA50P2 TAX1BP1-AS1 TAF9BP2 ENSG00000227910 MIR320C1 MIR99AHG SP1 MCMDC2 AC113418.1 CEACAM21
AGO2 AC008686.1 RNU6-535P MIR1205 TMEM38B MAP4 CLMB IFNAR1 EGLN1 ENSG00000237361 PSKH1 BPNT2 ZBED4 LINC00028 TUBB3P1 LRP1 GNE ENSG00000282827 NPR3 TRAV1-2 ABLIM1 ENSG00000261645 NECTIN1 LINC01315 LOC124900316
ENSG00000226981 PBDC1 CCSER1 REDIC1 FLOT1 VSIG4 TGM2 DZIP1 CEP85 PITPNA EPM2A MIR200B AC091062.1 DENND4A LINC02693 LURAP1L SULT1A2 LINC01972 AL138760.1 ENSG00000228252 DDR2 C8orf76 COX6B1 SIGLEC6 ALG9
PPP1R21 CHCHD7 ENSG00000280893 ENSG00000146147 AC021016.3 OR2T4 NXPH1 CCNF MRPS9-AS1 EPGN SDAD1-AS1 LINC01278 ENSG00000256837 TRGV8 RNA5SP115 AL133255.1 STOML1 SFTA2 PRKCSH ENSG00000282870 TYW3 SNTA1 TRIM40 ZNF7 ENSG00000231208
AC121338.1 LINC01477 CFAP251 NCAPG RNU6-306P AL357033.1 PYGM MIR3155A HERC6 ANKRD55 ZNF83 RN7SL363P PORCN MIR4500HG ZNF670-ZNF695 ENSG00000257191 ODR4 LYPD1 ENSG00000238094 RBBP7 CLVS1 PLCH1 RNU6-118P ZNF493 PRMT5-DT
ENSG00000251405 AC018926.2 PRRT3 LINC01686 CCDC17 LINC01128 PLS1P1 AC107373.2 ABCA13 TMEM30CP ENSG00000250644 CALY LINC02292 TIMM23B C11orf42 ENSG00000214132 ENSG00000233268 AL513285.1 ACBD3 RFX5-AS1 MAPK9 AC068880.3 SHC2 CHROMR ZNF287
NAXE NIPBL ENSG00000230201 AC245100.6 HYI HMOX2 CD47 TMEM236 MSX2 DTNA ZNF121 AL450990.1 ENSG00000249738 AC007496.1 DDTP1 ENSG00000245261 ENOX1 LYAR ENSG00000125385 ATL3 VGLL1 NAPRT FAM168B RPS28P5 CD63-AS1
TEX48 RNU7-11P RNU6-204P RPL9P12 MECP2 TLR9 FOXI1 EEF1DP6 GABRA6 LAGE3 AKAP9 MMP26 NIM1K ZNF362 AL157413.1 RNA5SP146 HOXA2 ZNF681 TBC1D10B RN7SL68P ENSG00000178836 HES1 AL445471.2 RNU7-129P RFX2-AS1
ENSG00000276678 ACP6 ENSG00000250853 CDADC1 ZNF350 TUBBP11 GADD45A AC016773.1 LINC03019 AL158835.2 LOC105370532 TP53 ENSG00000215900 DNAJA4-DT ITGB8 HSF2 ENSG00000262703 AC007405.3 SNHG31 CBX8 OXNAD1 ENSG00000229086 LINC01409 MIR210 ENSG00000231276
AP003396.3 DCAF16 HOXB-AS3 AC010531.5 ZNF25 CAVIN4 ENSG00000242444 AC243773.2 ENSG00000283495 HTR2A HMGB1P5 ICAM3 HMGCR AP003476.1 KPNA2P1 ENSG00000266604 TMEM38A TMEM160 ARHGAP11A AL662844.3 TLE5 TLR1 PCDHGA6 HPSE C2orf42
MVK TMEM53 ENSG00000205971 NR3C1 SGTB ENSG00000260430 LINC03015 AC004147.5 ENSG00000267748 RASA1 AL391987.3 ANKRD28 AL157709.1 RN7SL36P TRAF7 UNC93B1 LOC100419572 ENSG00000224614 ENSG00000280422 TOX TVP23A PCARE HPRT1 SCT COA8
RNA5SP260 SNORD53B ENSG00000230155 TMEM272 AL358292.1 DCN ENSG00000233703 HEXA-AS1 IL5RA TNFRSF10D PPP1R16B RPL23AP11 MAP3K15 FFAR1 ARHGEF28P1 AC011495.3 CA5B EHD1 ENSG00000274855 EMSY AC133106.1 NMNAT1 TRIML2 RXYLT1-AS1 ENSG00000283312
KCTD21-AS1 ZNF26 AC138932.5 CCDC191 ENSG00000220483 ENSG00000279361 GPC1 LRP8 RNU6-1291P ENSG00000237863 SLC61A1 LSM12 KLHL32 VARS1 RBM14-RBM4 DENND2C CAMTA2 IARS1 ENSG00000265934 ENSG00000231699 AC091096.1 PTMS SNORA84 INPP1 TBC1D19
ATF6B GEMIN6 ADSL ENSG00000250264 ENSG00000258017 ENSG00000242147 FCSK FAM228B ENSG00000233456 AC010451.3 RPL21P133 ENSG00000248564 SHISA6 AC108482.1 PEDS1 AC139493.2 ENSG00000269749 SHPRH NIP7 AL353581.1 ENSG00000267764 TMEM109-DT ENSG00000237121 RNU7-75P PRPF39-DT
HAPLN1 AC013403.2 ENSG00000228350 LOC124902815 NCAM1-AS2 CNOT11 TMED5 PDCD1 ENSG00000248996 DDC AC015909.3 ENSG00000249249 ITGA10 PRMT5 ENSG00000267938 ENSG00000275919 RMP24 CCND1 MRPL14 AL031709.1 AOAH AC011479.2 SNHG11 SSNA1 AL589935.1
GFUS SPRR2D GPRASP2 ENSG00000251203 GNA14-AS1 HSPA1L ENSG00000269403 C1GALT1P3 PHACTR1 ABHD12B IQSEC3 AC073389.1 RPL8P5 AC009570.1 DPY19L4 HOXC9 CD48 TMEM267 MTERF4 MIR3199-1 UPK2 AC100791.2 ENSG00000259285 ENSG00000255723 ENSG00000182109
SLIT3 FANCI SKAP2 CSTB ZNF217 PRKX ENSG00000175741 HNRNPM LOC286083 BLOC1S1 HCG22 TPGS2 LOC105372725 RUNX1T1 PEAK3 CLASP1 ECT2 HSD17B4 AF233439.2 PTDSS1 CEP192P1 ENSG00000213050 ACSL6-AS1 RBM15 AL139286.2
CCDC30 ENSG00000234789 LINC03016 SAP30BP ENSG00000258325 PPP2CA CD99 SMIM9 EIF4EBP1 UQCC1 CTCF MYBPC1 LINC02884 PHB1P14 KIF5A RNA5SP478 ERRFI1 LOC124901165 RNA5SP166 ENSG00000280890 GUCD1 EXOSC1 STPG4 DIDO1 ENSG00000234983
SLC66A3 FOXQ1 NPY MIRLET7F1 RNF126 ARIH1 AC005725.1 PGS1 FSTL1 ENSG00000251591 CD79A SKP2 GALNTL5 GLIDR FAF2 WWTR1 CACNA1E RNU6-341P PIPOX TDRD7 CKAP5 KDM5C COL18A1 NRIP3 RMRP
ENSG00000243479 MC5R MAGEH1 ENSG00000267147 TMEM14B DHRS9 ENSG00000266036 RAB32 SOX9-AS1 OSBP DNAH9 HMGXB4 EIF4E3 SEC24B-AS1 CD200 GPR108 DOT1L RNVU1-23 AC135050.3 CEP97 WDR47 KRT10-AS1 ENSG00000272661 RNASE6 ATP6V1E2
CCL1 THOP1 CLDN25 GDAP1 AL023584.2 AC009061.1 HCN2 LINC01044 CDC45 AGMAT AL139424.1 SLITRK3 IBA57 KCNJ3 ENSG00000251151 ENSG00000259130 ENSG00000224311 AC017104.1 RAB28 BRD9 PNN PAFAH1B2 DLGAP5 SH3TC1 TTC1
C19orf73 DNMBP ENSG00000268336 ENSG00000274245 TMCO4 LINC02683 SNHG5 UQCRC2 EXD2 ENSG00000228839 MAFTRR TLCD3B GRPEL2 SCARNA7 ENSG00000244642 MATN1 SLC25A16 SMIM15 AC103808.5 PARPBP NLRC5 MEIS2 STXBP6 GLIPR1 PRRT1
MIR4508 VDR LOC124903257 RN7SL672P ENSG00000235319 RECQL SETD2 TBC1D16 PER1 CLIP3 ELK1 PDS5A HAMP BAIAP2 AQR SLC45A4 IGKV2-30 CCR4 HTR5BP ACSS1 SLC43A3 RASGRF2 CYP11A1 ENSG00000260395 ENSG00000227758
LINC02282 LOC124902453 NELFE DCXR LDB2 OR3A1 AL035427.1 AKR1C4 ENSG00000228234 AC087239.1 ARHGAP20 NACAD AC092802.2 ACKR1 EPHX1 TRPM2 ARG2 GLT8D2 MRPL45 ZP2 ENSG00000258086 THEMIS2 MSLN OTOP3 AC092687.2
ENSG00000261458 GET4 IGF1R LINC02898 ENSG00000266718 BRD8 ABCF1 LTBP3 LCA5L CREB3 AC246785.3 BMS1 KIAA0408 BIK RBM43 DGKE MTMR14 CLEC4OP MT1M DEPDC5 SYT14 AC013356.3 LCT-AS1 PLAGL1 CRP
VPS54 DNM3 TREML1 ARL14EP CD37 RAB31 ENSG00000234177 PRELID3B IL23R CTDP1-DT DDX39B ENSG00000228958 DEFB130D TIMM10B CTH TRIM5 RILPL2 LINC00310 CTF1 LINC00397 LINC01681 ENSG00000270896 CALCOCO2 CAPZA1 GSDMC
PSMD3 SPDYA SCN8A ENSG00000255104 EGFLAM-AS1 TCEAL1 AP5S1 AC011747.2 GPC3 TMEM243 AP000879.2 RGS6 PCDHGA12 ESCO1 LPAR5 NDRG3 CCNL2 SLC25A40 NAP1L1 CC2D2B FRS2 LOC105375614 ANKRD9 ENSG00000225008 PRR20G
BEAN1-AS1 AP000282.1 RDH16 AF279873.4 FAM53B-AS1 AL360012.1 SP4 FOXN2 TMEM171 ENSG00000278773 ENSG00000225138 ENSG00000279520 AL035404.2 CMTR2 LINC01354 UVSSA ARHGEF12 THBS3 WNT5A CNOT3 RBBP8 ADORA2A PCDHGA3 TTBK2 EVI2B
AC016586.1 EPHX3 POC1A ZNF367 LOC107984948 ENSG00000280828 ENSG00000213122 BACH1-IT3 ENSG00000227438 CDK13 HCLS1 TRAJ48 ENSG00000263020 ENSG00000220412 LOC105376713 LCOR DEAF1 AP002856.3 PKIB SHOC2 ENSG00000277142 LINC02192 MIR4299 ENSA ZSWIM9
RRN3 RNF123 FTX AC118553.1 MRFAP1L2 CRH C1QL4 PGM5P3-AS1 AC017116.1 ENSG00000229345 ENSG00000253785 ESPN MIR345 RNU1-42P PLEKHA2 H2BC21 TLCD5 ENSG00000216307 LINC02387 BEND6 ENSG00000174403 ZNF426-DT TMEM192 AGAP2 AL162713.1
SLC25A4 CBX2 TTC3 SNAP23 NCLN AC040914.1 ENSG00000224647 FAM181B GPNMB SORBS3 TNF CCBE1 SERP2 AC254629.1 NUP58 ENSG00000227432 NPEPPS SLC16A11 ARHGEF28 ADORA2B BGLAP ENSG00000270435 AC092338.1 ELK3 EFHC1
ENSG00000261147 MTRF1 CLIP4 USP51 AC073517.1 GORAB DNAAF2 BBS9 UVRAG ZGRF1 CSTP2 LOC100421751 LOC105375781 FOXO3B PHF13 AP004609.3 CXXC5-AS1 GARRE1 EMILIN3 RNA5SP66 ENSG00000259556 MIR3147 AFAP1 ENSG00000269352 ENSG00000282840
MSR1 ENSG00000242735 SSBL5P STAG3L5P FAT2 POPDC1-AS1 ICAM4-AS1 LINC02099 ENSG00000249216 TFF3 SCAMP2 SCN3B ENSG00000258179 ENSG00000188185 GPRC5B ENSG00000267905 AL008636.1 CYP2R1 DHRS11 ENSG00000272250 ENSG00000235819 FASTKD1 LINC01898 AL391069.3 AL139412.1
ENSG00000267775 PI15 ENSG00000274721 ONECUT3 RPL5 VAMP7 ENSG00000215464 ABCB7 AC092803.1 SLFN11 MIR99B ACIN1 ZBED1 LOC105379301 EYA3 Z97205.2 AC246787.2 PTGES2 ENSG00000279814 RNASEH1-DT SNORD61 CDK3 AC239800.2 VTRNA1-1 SLC15A2
PCNP NFX1 ENSG00000239528 NRXN3 LINC03143 ANKRD33B AL512488.1 LMO1 GMPR MAS1LP1 PRDX2 NKIRAS1 SLC39A7 FBXL5 DCAF13 SAMD4A CEP68 DDX49 AL356309.2 RNU6-909P FBXL18 SEC14L4 APMAP ENSG00000254728 MIR33A
DYRK1B ACTR1B NRAD1 EEF2K PTPRK ENSG00000233473 ENSG00000219930 ENSG00000272989 ENSG00000256717 MPC1L ENSG00000258384 RNA5SP409 TSPYL1 AL138831.2 RNU6-378P EBI3 MVB12A ENSG00000233951 AGMO SQLE-DT TFEC RNA5SP283 ST14 HSPA5-DT LOC101927847
NR2F1 RBM3 BTC USF2 MYL7 RPL26P5 MAP2K1 PJA2 NT5DC2 YY1 BPIFB6 TMA16 LINC02757 PTPRC TBX19 MS4A8 LINC00922 CDR2 SYAP1 NIPAL1 LOC124902534 ENSG00000204121 ENSG00000250159 ATP2B3 TMX1
ENSG00000267676 PFKFB4 TUBAP14 PELP1 ENSG00000231588 EXD3 ENSG00000259621 SAP130 ENSG00000244712 LINC01149 RNU6-180P TNK1 GPR137 KIFC1 AC005332.3 ENSG00000230546 AC093915.1 TOMM20 TRAJ61 SH3RF1 AC136475.7 NIPSNAP1 KLF3 HTT-AS TAFA4
H6PD PTGES3L-AARSD1 IGFBP6 FES RNU2-52P BX255925.1 AC010198.1 ENSG00000279925 XRN2 SNX16 EPHA10 HDGF ZNF35 ENSG00000230813 MKS1 NXT1 TRMT2A CLPP AC005920.3 RNU6-1236P FMR1-AS1 BBS10 ENSG00000259532 ZNF48 KLHDC4
RBM7 KBTBD11-OT1 HLA-DMA MANF GTSE1 CARNMT1 UQCRB-AS1 RETREG3 PLCH2 PDK1 ENSG00000250114 CD276 ENSG00000268942 AL645608.5 RN7SL285P ITGA6 MTIF2 LINC02386 HIGD2A ENSG00000275939 AC125603.3 GLYAT THAP1 AC019254.1 S100A3
TCERG1 AL358781.1 ENSG00000237008 TPH2 LRRC2 LINC00523 FGFBP3 ZBTB6 LINC00609 ENSG00000279011 GIGYF2 ENSG00000137843 MIR6737 LINC02716 KCNG3 RNA5SP532 KDM3B FXYD5 EXOSC7 TRPC6P9 GAK NUDT18 HNRNPK HRAS PMS2P7
SPEN-AS1 ZNF302 MGA KLC2 AC096649.1 VTN CDC25B ORAI2 MIDN ENSG00000267652 GRIPAP1 MRPL12 CCDC148 CD93 RPL13AP2 FRMD4A OR10J6P ENSG00000248138 UTP14C PDXK NHLRC3 AC068672.1 LFNG FHL2 SYNE1-AS1
SLC52A3 BCAT2 ENSG00000235147 CDK12 LINC00707 ENSG00000254536 SIPA1 ENSG00000232212 BBS7 ENSG00000267532 RNU6-403P ENSG00000262791 TCF7L1 S100A12 GSTK1 AC044873.1 RNU6-11P KIAA1614 RAD51-AS1 GTF3C6 LGMN PAFAH1B2P2 NKAP CIB1 EIF2AK4
ZNF329 AC008883.1 NTRK2 RPL9P27 ENSG00000196295 DEMA1 ARHGAP27 LOC646665 COX4I1 PRKAB2 TOR1A RNU6-565P YBX1P4 LINC00656 KIRREL3 AC239799.1 DNTT MYO6 NPR1 RPL21P2 RPL7 INTS7 NSMCE4A C1orf94 SEC16A
S100P LOC124900428 ENSG00000269019 AC067817.2 PLA2R1 ENSG00000255518 UBE2F NUDT7 CFAP47 TNFAIP2 ITGAE STARD7 PGF ZNF143-AS1 NALCN MRPS18C AGTR1 MRPL42 PHOX2B DPAGT1 AR LOC105370969 ENSG00000225011 MCCC2 ENSG00000256196
GTF3AP2 AC012640.1 ENSG00000261202 AC244197.2 AC006450.2 FBXL17 AC022726.2 SCARNA4 AC022306.2 CSF1R ENSG00000213018 ENSG00000199906 PI4KA COL13A1 BCL2L2 AL135905.1 PPP1R7 ENSG00000262681 ENSG00000196114 NAPSA ZNF211 RNY3 LOC100128059 RELA FAM20A
IRAK1BP1 VRK3 MIR642A FAM167A LYRM7 TBX20 ENSG00000270209 LINC01873 LINC03224 IMPDH1 SCO1 ENSG00000279382 LHX3 GALM AL592494.2 KCNIP1-AS1 RN7SL451P TARID LINC02734 SPIDR RBM25 MIR4999 ENSG00000168852 LIN28B-AS1 EXOC1L
VIPAS39 LINC01537 SPATA17 LRGUK AC090587.2 GNB5 SSR4P1 ADNP ENSG00000280143 ENSG00000237716 ROMO1 CIDECP1 ENSG00000228036 ENSG00000264655 ENSG00000237876 TLL1 AL020997.2 NAV1 RNA5SP158 ENO2 MEAF6 ACP3 MAP3K13 ZNF691-DT RCN1
WASL-DT IP6K2 DPH3 TMPRSS15 ENSG00000277718 CLDN5 LINC01639 SLC41A3-AS1 NDUFA3 ENSG00000251593 CLUHP3 SCARA3 AC022031.1 SENP2 CAPZB ATP6V0D1 ENSG00000223897 ENSG00000229970 CCDC121 SECISBP2 PCDHA7 IGLV7-43 GFRA1 DNAJA2 SNORD89
SPNS3 GDF1 YAF2 P2RX7 GSEC HILPDA-AS1 PMF1-BGLAP HOXB7 THBS4 ARHGEF19-AS1 TDRD6 PRPF6 MIF4GD CHST2 AL135960.1 HERC3 ABI3BP SIPA1L1-AS1 RN7SL774P TMEM229A TRIM41 HOXB-AS1 ENSG00000223488 HNRNPU NUTM2A-AS1
CLEC1A ENSG00000279785 FGF1 ZNF282 GAL3ST1 THUMPD3 PLIN3 SMIM10L2A ZNF639 AL021707.3 MRPS26 AC008555.1 LOC105375224 TMEM18 AL360295.1 SF3B1 LIPG AP001099.1 BZW2 AL133346.1 AL137026.1 APC2 MRPS33 EFCAB12 GTSF1L
PEX11A VTI1A C5orf63 PLXNA4 NME2 FUZ TINF2 ENSG00000279971 LRRC32 PITX1-AS1 RPL31P7 SERF2 FCAMR AC105384.1 ENSG00000254680 ENSG00000275613 RUSC2 LINC01843 COQ3 JPT1 ENSG00000228007 ENSG00000233880 RNF41 TYK2 ENSG00000253882
SLC31A2 ZNF222 AC011462.2 CDHR2 LOC124903667 PDE4A SLC8A3 ZNF407 ENSG00000271810 PDGFRB URGCP CCER1 ENSG00000271741 POPDC3 AC006150.1 INTS12 TMEM237 LINC02818 CCDC15 VAPA GLYCTK ANXA3 GP9 RN7SL351P AP006623.1
ENSG00000281523 AL132655.3 ITSN1 SNORD116-9 TCAM1P AL137141.1 VPS37C LOC101928796 AL590644.1 AC023394.1 ENSG00000213104 RBPMS2 AL590560.2 SFTA1P FGF23 AC110597.1 P2RY6 KLHL36 RNU6ATAC39P LYRM1 HSP90B3P H2AC14 SLC35D3 RCOR1 AP2A2
ENSG00000226133 PHF21A ENSG00000233588 AC010132.4 AC026471.3 LOC645967 ENSG00000227775 UTP14A ENSG00000275419 YAE1 NSD1 ZDHHC6 GABRR1 GCM2 ENSG00000272002 AC090607.5 TRIM58 ENSG00000227163 OR2B4P SPCS3 ENSG00000230882 CCL27 PPP1R26 FAAP100 AL121985.1
ENSG00000229486 HSD11B1 RAD52 SLC48A1 EFNA4-EFNA3 PWWP2A CALM1P1 ARHGAP5 RPL10P15 ENSG00000229947 RRS1 ENSG00000212051 PELO-AS1 COX5BP8 AC006547.2 DOC2B KCNH5 AC084398.2 VAMP8 ASNS SCNN1B ENSG00000215317 SHISA4 STPG2 LINC01210
LOC107985688 ENSG00000254553 CAMSAP3 TSFM TMEM209 LRP1-AS AC122138.1 MOB4 ST18 CTBP2 SETD6 CELA2A MIR4670 MTCYBP42 ENSG00000244009 CCDC184 TIMM17B BAIAP2-DT PTGER3 ENSG00000251467 SEMA3D AC018685.2 RIN3 PRR11 CTSL
ZFAND4 NR5A2 ENSG00000236813 FAM133A HYOU1 AC025187.1 AC079790.1 TIAM1-AS1 ENSG00000233918 HDGFL1 AC005746.2 FLVCR2 LOC101927018 NT5C3A NOS2P1 ENSG00000239899 LINC00680 LINC03023 ENSG00000267756 THAP6 ENSG00000261416 PRKAG1 TRDD3 ENSG00000215572 KCNC4-DT
NARS2 LINC01907 POU3F2 INCA1 RPA3 YPEL5 PPFIBP1 GSTO3P HMGN1 AC092279.1 FPGS AC105935.2 ADAMTS19 ENSG00000215483 MTMR1 RNU6-657P ENSG00000230482 SET PPP2R2B GABARAPL2 ENSG00000260031 ATP8A1 MIR602 ENSG00000260778 SLC5A10
HSPA2 MIR7161 ENSG00000248999 CCNE1 ENSG00000283619 LINC02659 ERGIC3 PUSL1 LINC02289 TAOK2 AC002101.1 B4GALT1 ENSG00000256769 ENSG00000268823 SOST UBA3 ENSG00000259235 AC133550.3 GOLT1B LINC01757 ENSG00000271361 COPS5 ANKRD13D NELFB DIO3OS
RNU6-163P SEMA3B STAG3L1 GMIP ENSG00000274647 ZNF281 NUDT3 FBXO17 PCED1B-AS1 AL162151.1 RABGGTA HTD2 ENSG00000279409 LNPEP ENSG00000258620 TGFA ENSG00000270316 ACOT8 KCNH8 LINC02323 SMIM24 RNU7-7P COPS2 LOC124906379 MTA1
CCDC137P2 AP005482.2 MCRIP2P2 NMRAL1 ENSG00000260234 AC005537.1 LINC01163 NKX3-2 CER1 ANO7 METTL17 ENSG00000264668 LPAR4 ENSG00000235501 STK32A RPL34P10 SLC25A39P2 MIR6802 AL354707.1 MAGOHB CFAP45 ENSG00000217612 SLC22A31 AC127002.2 ENSG00000230570
LOC347097 COBLL1 ENSG00000228829 AC005609.4 IDE CAPN12 ENSG00000279362 ZNF91 SLC39A13-AS1 LOC124906013 FBXO15 SLC34A1 NBN FAM181A VAV3-AS1 ENSG00000256742 FOXRED2 MALL LINC02160 ENSG00000280406 PLAAT3 IDH1-AS1 ENSG00000239569 ENSG00000279774 MXD3
MTA2 ENSG00000225447 ENSG00000275906 AL135818.1 CAV2 COL19A1 RN7SL472P TRIP4 AC004817.3 AC079907.1 ENSG00000229106 SNHG3 ENSG00000279719 GSR IFNAR2 CCT8 EPOR COL5A1 PPP3R1 SMG7 AC006441.4 ENSG00000200741 ASPG AC102945.1 SMARCAD1
WDR49 PTPMT1 ENSG00000244619 ZNF483 LINC01267 CDO1 GMCL2 AL136131.3 TEX9 PTEN RNU6-1336P RNU1-142P RAD54B ENSG00000213430 PABPC4 PRADX SLC25A46 LINC02609 REEP6 POU2F1 ENSG00000277469 MIR6089 CCHCR1 TRAJ7 C2
LINC02243 SBF2-AS1 PRDM8-AS1 PRPF39 LRRC61 NCBP2 ENSG00000255354 LOC643381 CDS2 CLEC7A WNT2B ENSG00000279422 TEKT5 ENSG00000259161 MUC1 ENSG00000255432 OTUD5 OSBPL9 IGLJ4 GLMP DYNLRB1 ZNF93 ZNF586 USP5 RIOK2
JMJD7 AC119424.1 FBXO25 RHNO1 AL353708.1 CERS4 ISM2 CT47C1 ZC3H3 APBB3 CYP17A1-AS1 NCR3LG1 LINC02240 RGS3 GUSBP2 PRRG1 TMTC2 NPIPB2 NPRL2 HNF4G SEC61B ZNF598 IL17RC MAP2K2 AL663074.1
CYP2S1 AC090753.1 KPNA5 RPL14P6 MYO5B ZNF550 EPS15L1 LHCGR AC023509.3 LOC100129434 UTP6 COL4A3 LINC02263 IGHVII-60-1 STK38 CLEC5A SCAND1 ENSG00000232515 C20orf144 AL445074.1 RPA1 AC007448.3 TLE2 AL355112.1 PEAR1
ENSG00000262728 ARHGAP39 LCLAT1 ENSG00000273297 ENSG00000234811 PPM1N KLHL42 LOC124905068 PCAT5 TMEM138 LINC01291 RN7SL468P LRRC57 CRPPA ZNF784 RN7SL408P KBTBD2 ZNF71 TRPA1 NTN1 STEAP1 ENSG00000267656 ENSG00000269516 RPL7P60 ENSG00000275871
RNF10 LRRC8D ENSG00000277599 NAGPA-AS1 LOC100289230 FLNB CHSY1 EPB41 ACTG1 ID2-AS1 TUFT1 BACC1 FCRLA PLS3-AS1 RIN2 DDX19A MIR1268B NALF2 EEF1A1P20 IQCK KHK ENSG00000248861 LLPH WDR77 KDSR
FUNDC1 TIMP3 WNK1 OR7E47P ARHGEF9 ENSG00000257360 IFT56 SRRM2 PPP1R2 ENSG00000280407 ENSG00000234932 APCDD1 CX3CL1 MRE11 ENSG00000226820 ABT1 WFIKKN1 OR2T10 TSR1 CC2D1A LCA5 SSH3 EMSY-DT ENSG00000187999 CLCN5
ENSG00000176510 AL121944.1 IGHV3-13 ACTG1P23 AC005486.1 AC073539.3 EZR-AS1 MIF4GD-DT PREX1 PCDHGB2 IFITM3 AC010973.2 AC048382.1 ENSG00000261514 ANAPC15P2 TRPM4 DNAAF4 MT1G FRG1JP CGRRF1 AC005479.2 PROZ MIR4471 APPBP2 RPS5P5
SPRED3 AC012557.2 SLC4A8-AS1 AL390066.1 FRG1-DT HACD2 ENSG00000248394 ENSG00000277013 AC003973.1 STIM2-AS1 CDK5R2 BPIFB9P AC034223.2 E2F2 TRABD-AS1 ADAM28 KCTD5 ENSG00000259531 SCARB1 ATIC TTR MIR3137 ADAMTS14 LINC01778 AL354892.2
BEND7 FGF4 KIF15 ENSG00000273062 AC093904.1 PBX1-AS1 STK17A DISP3 PNPLA1 LINC03046 ENSG00000266149 C10orf88B LINC01829 ENSG00000259136 LINC00543 LINC01619 ABCF3 INMT ENSG00000247317 CCDC33 ENSG00000267592 LRRC14 DAP ASCC1 MPV17
MUC19 CENPW ENSG00000267786 GFI1 CHRM3-AS2 MIR4752 FLJ16779 DNAJC5G WTAPP1 ENSG00000261215 TRAJ3 RPLP0P5 ENSG00000187534 AL672277.1 LILRB1 ENSG00000232187 LINC02357 AL355102.5 RNU4-75P LOC107985579 UQCRFS1-DT ENSG00000266885 CTLA4 RNF208 OR52W1
NCBP1 RNF31 B4GALT7 TELO2 ENSG00000261220 DDX4 RNU6-242P PLPP5 THUMPD2 CROT RALGAPA1P1 SLC7A2 ENSG00000234476 PON1 AC001226.1 SERP1 LOC339298 OSBPL7 SYN2 MIR3074 AC243967.3 ENSG00000267360 LOC105373352 H3C13 ENSG00000235988
FCHSD2 AL512604.3 SNORD105B TTLL6 ANK2 CNTNAP5-DT CORT SCN1B POLD3 AL139161.1 SNORA63 RPL23AP8 SORD AC090617.1 AC107973.1 AC037450.1 PRDM1 KLRK1 LSM6 EML3 AL359745.1 TRBVB RPL23AP61 ENSG00000231265 OR52S1P
MIR5583-1 AC015871.4 AL161756.1 LINC00838 TADA2B LINC00601 RPGR ZNF254 ENSG00000230331 ENSG00000278957 ZFY PXN-AS1 TRAJ23 ENSG00000271970 MIR583HG KLF16 METTL24 DTD2 AP003500.1 CC2D1B ENSG00000222439 MED14 NSMF ZNF671 DUT-AS1
